# PMC4015472 F3

Organism: Homo sapiens
Source: Enrichr library PFOCR Pathways 2023
Set type: genes read from a pathway figure of a published paper
Resource: https://pfocr.wikipathways.org/

Genes (11):
- GAPDH-PS15
- GAPDH (glyceraldehyde-3-phosphate dehydrogenase)
- EOMES (eomesodermin)
- IFNGR1 (interferon gamma receptor 1)
- STAT4 (signal transducer and activator of transcription 4)
- ISM2 (isthmin 2)
- JAK2 (Janus kinase 2)
- IFNGR2 (interferon gamma receptor 2)
- JAK1 (Janus kinase 1)
- STAT1 (signal transducer and activator of transcription 1)
- IFNG (interferon gamma)

Study: PMC4015472
